Phenotype: glutathione levels variant
Species: Caenorhabditis elegans
Database: WormBase phenotype annotations
Description: Animals exhibit variations in the amount of glutathione compared to control animals at a defined stage. Glutathione, the tripeptide glutamylcysteinylglycine, acts as a coenzyme for some enzymes and as an antioxidant in the protection of sulfhydryl groups in enzymes and other proteins.
Identifier: WBPhenotype:0001899
Parent terms: is a organism metabolism processing variant
Child terms with annotated genes: reduced levels of reduced glutathione (6)

Genes whose perturbation gives this phenotype (4):
- atp-3 (Oligomycin sensitivity conferral protein): (RNAi) WBPaper00046814
- daf-16 (Forkhead box protein O): (RNAi) WBPaper00032950
- nuo-2 (NADH dehydrogenase): (RNAi) WBPaper00046814
- spg-7 (AFG3-like protein spg-7): (RNAi) WBPaper00046814

Further genes annotated to more specific terms (5):
frh-1, ftt-2, M117.3, par-5, sir-2.1
